# resistance to chemicals: increased (nystatin)

Organism: Saccharomyces cerevisiae S288C
Source: Saccharomyces Genome Database phenotype annotations

Genes whose perturbation gives this phenotype (16):
- OSH2 (oxysterol-binding protein related protein OSH2): null, classical genetics PMID:11238399
- ERG5 (C-22 sterol desaturase): reduction of function, classical genetics PMID:22714405
- HEM3 (hydroxymethylbilane synthase): unspecified, classical genetics, media supplemented with Tween 80 PMID:4559817
- ERG2 (C-8 sterol isomerase ERG2): null, classical genetics PMID:18165687
- IPT1 (inositolphosphotransferase): unspecified, classical genetics PMID:15879522
- IZH3 (Izh3p): null, classical genetics, significant increase in resistance to nystatin PMID:22009226
- ERG7 (lanosterol synthase ERG7): gain of function, classical genetics PMID:22714405
- KES1 (oxysterol-binding protein KES1): null, classical genetics PMID:11238399; null, classical genetics PMID:23668914
- OSH6 (oxysterol-binding protein OSH6): overexpression, classical genetics PMID:16156791
- ERG3 (C-5 sterol desaturase): null, classical genetics PMID:18165687
- VHR2 (Vhr2p): null, classical genetics PMID:11342098
- IZH2 (PAQR-type receptor): null, classical genetics, slight but reproducible increase in resistance to nystatin PMID:22009226
- SLK19 (Slk19p): null, classical genetics PMID:11342098
- NCP1 (NADPH--hemoprotein reductase): null, classical genetics PMID:10341423
- ERG6 (sterol 24-C-methyltransferase): unspecified, classical genetics PMID:6363386; null, classical genetics PMID:18165687
- YEH2 (sterol esterase): null, classical genetics PMID:15632184

Parent terms: is a resistance to chemicals: increased
